# Apolipoproteins E

Organism: Homo sapiens
Source: Enrichr library PhenGenI Association 2021
Set type: genes mapped to variants associated with a trait
Resource: https://www.ncbi.nlm.nih.gov/gap/phegeni

Genes (22):
SHC4, SGCZ, AVPR1A, CCDC178, RSL24D1P5, FOXL1, MTRNR2L5, RPS27P28, LINC00290, MTUS1, TENM1, CDRT15P3, NKAIN2, MIR548F1, RPL39P30, BORA, VN1R19P, CDK4P1, PDE4B, AFF3, FTLP17, RNA5SP173
